Disease: immunodeficiency 80
Species: Caenorhabditis elegans
Database: Alliance of Genome Resources disease annotations
Description: A primary immunodeficiency disease that is characterized by variable manifestations and that has material basis in compound heterozygous mutation in the MCM10 gene on chromosome 10p13.
Identifier: DOID:0061051
Synonyms: IMD80; immunodeficiency 80 with or without cautosomal recessive inheritancediomyopathy; immunodeficiency-80 with or without congenital cardiomyopathy; MCM10 deficiency
Parent terms: is a autosomal recessive disease; is a primary immunodeficiency disease
Evidence codes: IEA electronic annotation

Associated genes (1):
- mcm-10 (Protein MCM10 homolog): implicated via orthology, IEA based on MCM10 (Hsa)
